# leukocyte adhesion deficiency type II

Organism: Homo sapiens
Source: GenCC gene-disease validity submissions

Genes (1):
- SLC35C1 (solute carrier family 35 member C1): strong (autosomal recessive, Ambry Genetics); strong (autosomal recessive, Labcorp Genetics (formerly Invitae)) PMID:11326279 PMID:12406889; supportive (autosomal recessive, Orphanet); strong (autosomal recessive, PanelApp Australia) PMID:11326279 PMID:12116250; 2 more

Identifier: MONDO:0009953
